Organism: Homo sapiens
Source: Harmonizome dataset GeneRIF Biological Term Annotations
Set type: biological term
Association: gene-biological term associations from literature-supported statements describing functions of genes
Measurement: association by literature curation

Genes (11):
- EPHA2 (EPH receptor A2)
- IFNG (interferon gamma)
- IL10 (interleukin 10)
- LEP (leptin)
- LEPR (leptin receptor)
- SST (somatostatin)
- SSTR1 (somatostatin receptor 1)
- SSTR2 (somatostatin receptor 2)
- TGFB1 (transforming growth factor beta 1)
- TNFRSF11B (TNF receptor superfamily member 11b)
- TNFSF11 (TNF superfamily member 11)

Gene list: immunology
